ABalpapa
Caenorhabditis elegans, Alliance of Genome Resources curated wild-type expression

embryonic cell

Identifier: WBbt:0006573
Parent terms: is a embryonic cell

Genes expressed here (5):
- egl-18 (Putative transcription factor egl-18): (Nematoda Life Stage, in situ reporter) PMID:11532911
- hlh-2 (Helix-loop-helix protein hlh-2): (Nematoda Life Stage, immunohistochemistry) PMID:9187144
- pes-1 (Forkhead box protein pes-1): (Nematoda Life Stage, in situ reporter) PMID:8162851
- pha-4 (Defective pharyngeal development protein 4): (Nematoda Life Stage, immunohistochemistry) PMID:9649499
- elt-6 (Transcription factor elt-6): (Nematoda Life Stage, in situ reporter) PMID:11532911
